Organism: Mus musculus
Source: MSigDB 2026.2.Mm, Mammalian Phenotype Ontology

Members (505):
1700016L21Rik, Abl1, Ace2, Adamdec1, Adamts13, Adar, Adcyap1r1, Adh5, Adm2, Adprh, Agbl4, Agbl5, Ahnak, Ahr, Aicda, Aim2, Aire, Akna, Ank1, Ap3b1, Apcs, Apobec3, Apoe, Aqp4, Arhgef2,
Asgr1, Asgr2, Ash1l, Atf2, Atg16l1, AW112010, B2m, Batf2, Bcl10, Bcl3, Bcl6, Bpifa1, Bsg, Bst2, Btk, C1qa, C3, C4b, C5ar1, Cabin1, Cacna2d3, Camp, Cap2, Capg, Car2,
Card9, Cav1, Cblif, Cby1, Ccl2, Ccr1, Ccr2, Ccr5, Ccr6, Cd14, Cd1d1, Cd207, Cd209b, Cd209d, Cd24a, Cd274, Cd36, Cd4, Cd40, Cd40lg, Cd44, Cd47, Cd59a, Cd5l, Cd70,
Cd82, Cd8a, Cdh1, Cebpb, Cebpe, Cerk, Cers3, Cfb, Cfd, Cftr, Cgas, Chrna3, Ciita, Cimap2, Clec12a, Clec4b1, Clec4d, Clec4e, Clec4n, Clec7a, Clic4, Col1a1, Copg1, Coq6, Cr2,
Crtam, Csf2, Csf2rb, Csf3, Cst7, Ctnnb1, Ctsg, Cux1, Cx3cr1, Cxcl10, Cxcl15, Cxcr2, Cxcr4, Cyba, Cybb, Cyrib, Dapp1, Dclre1a, Ddx60, Defb1, Defb3, Dhx58, Diaph1, Dicer1, Dmp1,
Dpp4, Dsg3, Dtnbp1, Dusp1, Dusp4, E2f4, Ebi3, Egfr, Eif2ak2, Eif2ak4, Elane, Elf4, Fas, Fasl, Fbxo7, Fcer1g, Fcgr1, Fcmr, Fcna, Fcnb, Fes, Fgg, Fhit, Flt3, Flt3l,
Fos, Foxn1, Fpr1, Fut2, G6pc3, Gbp2, Gbp2b, Gbp5, Gbp7, Git2, Gkn2, Gnai2, Gpc3, Gpr15, Gpr18, Gpr31b, Gpr34, Grn, Gsdma, Gsdmd, Gsta4, Gt(ROSA)26Sor, Gzmm, H2-Ab1, H2-DMa,
H2-M3, H2-T23, Hamp, Hc, Hcfc2, Hmox1, Hnrnpd, Hps5, Hrh1, Hsf1, Ier3, Ifi207, Ifi44, Ifi47, Ifih1, Ifit1, Ifit2, Ifitm3, Ifnar1, Ifnar2, Ifnb1, Ifne, Ifng, Ifngr1, Ifngr2,
Ifnl3, Ifnlr1, Igha, Ighm, Igtp, Iigp1, Ikbkb, Ikbke, Ikzf1, Il10, Il10ra, Il12a, Il12b, Il13, Il15, Il17a, Il17b, Il17f, Il17ra, Il17rb, Il17re, Il18, Il1b, Il1r1, Il22,
Il23a, Il25, Il27, Il27ra, Il3, Il31ra, Il33, Il34, Il36g, Il4, Il4ra, Il5, Il5ra, Il6, Il6st, Il9, Inava, Irak4, Irf1, Irf3, Irf4, Irf7, Irf8, Irf9, Irgm1,
Irgm2, Itgad, Itgam, Itgax, Itgb2, Itgb7, Itk, Itpkb, Jak3, Jam3, Jchain, Jdp2, Kcnj8, Kdelr1, Kif1c, Kit, Klra17, Klra8, Klrc1, Kmt2e, Kpna4, Kptn, Krt10, Lao1, Lbp,
Lcn2, Lcp1, Lepr, Lgals3, Lif, Lrig1, Lrrc19, Lrrc55os, Lrrc8e, Lst1, Lta, Ltb, Ly96, Lyst, Map2k3, Map3k14, Mapkapk2, Marchf2, Marchf3, Marco, Mavs, Mbl1, Mbtps1, Mcpt1, Mcpt8,
Mgl2, Mif, Mir146, Mir155, Mmp10, Mmp3, Mmp8, Mmp9, Morrbid, Mpo, Mptx2, Msr1, Mst1r, Muc4, Muc5ac, Muc5b, Myd88, Naip5, Ncf1, Ncf2, Ncf4, Ncoa3, Ncr1, Nedd9, Neurl3,
Nfatc2ip, Nfe2, Nfkb1, Nfkb2, Nfkbia, Nkg7, Nlrc4, Nlrp6, Nlrp9b, Nlrx1, Nod2, Nos2, Nos3, Nr1h2, Nr1h3, Oca2, Olfm4, Otc, Padi4, Pdcd1lg2, Pdlim2, Pgap4, Pglyrp1, Pias1, Pigr,
Pik3cd, Pik3cg, Pik3r1, Pilra, Pklr, Pla2g7, Plac8, Plat, Plau, Plaur, Plcg2, Pml, Polg, Pon2, Pou2af1, Ppm1d, Ppp1r14c, Prf1, Prkce, Prnp, Psmb10, Psmb9, Psme3, Ptafr, Ptgdr,
Ptprc, Ptx3, Pycard, Rab27a, Rac2, Rag2, Raph1, Rasa4, Rdur, Reg3g, Rel, Relb, Rgs16, Rhbdf2, Rif1, Rigi, Ripk2, Rnasel, Rnf115, Rnf144a, Rorc, Samd9l, Samhd1, Sarm1, Scd1,
Sdc1, Sele, Selenok, Selenop, Selp, Serpinb1a, Serpinb9, Serpine1, Sertad3, Setdb2, Sfn, Sftpa1, Sftpd, Sh2d1a, Sh3bp2, Siglec1, Slamf1, Slamf6, Slamf8, Slc11a1, Slc12a2, Slc29a3, Slc33a1, Slfn2, Slpi,
Smpd1, Snrnp40, Snx8, Socs4, Sp140, Spib, Spns2, Spp1, Spta1, St6gal1, Stard13, Stat1, Stat2, Stat4, Stat6, Sting1, Stk38, Stx11, Tap1, Tbk1, Tbx21, Tfeb, Tfpi2, Tgm6, Ticam1,
Ticam2, Tirap, Tlr1, Tlr12, Tlr2, Tlr3, Tlr4, Tlr5, Tlr9, Tmem268, Tnf, Tnfrsf1a, Tnfrsf1b, Tnfsf12, Tom1l2, Tpsb2, Tradd, Trim14, Trim35, Trim38, Trim41, Trim65, Trim8, Trp63, Trp73,
Trpm2, Trpv2, Trpv3, Txk, Tyk2, Tyrobp, U90926, Ubd, Ubl7, Umod, Unc13d, Unc93b1, Upk1a, Usp13, Usp18, Usp20, Vsig4, Vwf, Wrn, Xaf1, Xpr1, Yod1, Zbp1, Zbtb46, Zcchc3,
Zdhhc1, Zfp292, Zg16, Znfx1, Zup1

Set: MP_INCREASED_SUSCEPTIBILITY_TO_INFECTION
greater likelihood that an organism will develop ill effects from a pathogenic invasion or from components of or toxins produced by pathogens
Exact source: MP:0002406
